acetate transmembrane transporter activity
Aspergillus nidulans FGSC A4, Gene Ontology annotations

Enables the transfer of acetate from one side of a membrane to the other. Acetate is the 2-carbon carboxylic acid ethanoic acid.

Identifier: GO:0015123
Parent terms: is a monocarboxylic acid transmembrane transporter activity
Aspect: molecular function
Evidence codes: IMP mutant phenotype

Genes annotated directly (2):
- acpA (acyl carrier protein): enables, IMP PMID:18302536
- ANIA_01839 (putative ammonium permease acpB): enables, IMP PMID:25708319
